# PAT1 (AT5G48150)

Organism: Arabidopsis thaliana
Source: AGRIS AtRegNet

Confirmed direct targets, PMID 25533953 (2):
4CL1, HCT
